# ZNF841 (zinc finger protein 841)

Organism: Homo sapiens
Source: ChEA3 tissue library, innate immunity
Content: genes co-expressed with the factor in samples of this tissue

Co-expressed genes (300):
CEP295, SMCHD1, RIF1, RP11-274B21.1, ZNF528, AL109923.1, ZNF621, FRYL, YME1L1, PRP4K, LINC01347, ZNF587, SCAF8, TRIM33, ZNF808, SMG1, UBR1, NAA35, SLMAP, KDM5A, MED13L, ANKRD17, NIPBL, ARID2, USP25,
UBE4A, MED1, PPP6R3, ZNF432, CRAMP1, UBR4, UBAP2, ZZZ3, PMS2P3, ZNF619, CCNT1, SMG1P7, U2SURP, ZNF253, ZNF224, RP11-345P4.6, OSBP, LEMD3, AQR, USP37, UHRF2, TRAPPC8, NFAT5, SLC12A6, REST,
CREBBP, ZNF614, CHP2, ATP11B, LATS1, N4BP2L2, ASCC3, ARK2N, MED13, NHLRC2, SCFD1, PDS5A, TASOR2, INTS6, EP300, USF3, ERCC6L2, GTF2IP12, PRPF40A, STAG3L5P, PBRM1, ZNF551, AGAP5, KANSL1L, DOP1A,
POLK, PPIP5K1, KRR1, RAB3GAP2, BTAF1, CDK12, KHDC4, BMS1P4, SETX, CHD8, TAF2, ANKHD1, WAPL, HUWE1, NCOA3, SEC31A, SRCAP, ARFGEF1, TSSK4, DNAJC21, SYNRG, BDP1, RNGTT, FNBP4, ZNF264,
ZNF329, ZSCAN29, NECAP1, INO80D, ADNP2, ATG2B, ELK4, DNAJC16, KATNIP, GCC2, UTP14C, SCAF11, RABGAP1L, SWT1, PHF8, GPATCH8, TMED8, SON, CTD-2331H12.8, ESCO1, WASH5P, SMARCAD1, PPP4R3B, ZNF761, ZFX,
WRN, RP11-474D14.2, MED23, RP11-449H3.3, B3GALNT2, ZNF24, CELF1, PRRC2C, MIA3, RP11-488L18.4, ZNF879, STAG3, PTCD3, RICTOR, ADAM17, PIK3C3, POM121, SPDYE5, SMG1P1, SP1, TRIP12, PHC3, DCAF10, SUPT20H, USP34,
THUMPD1, ZNF37A, EIF5, RP11-34E5.4, AGO3, EP400, LNPEP, ZNF549, CASP8AP2, CCDC91, CNOT1, ZSCAN12, CNTRL, CNOT4, UGGT1, TMEM39A, ARL13B, POGZ, TNRC6A, ZNF782, ROCK1, THOC2, MYSM1, RP11-717K11.2, DHX36,
PDPK2P, ZBTB11, ADGB, TRIP11, PIP5K1A, NEMF, TAOK3, RGPD8, SPEN, ZNF680, TRIB1, PCF11, CDC5L, EMSY, CEP350, PWWP2A, PPP1R12A, PIBF1, ZNF493, TGS1, ZNF644, RBM27, SEC16A, SF3B1, KPNA6,
PKN2, XIAP, SMC6, GATAD2B, RALGAPA1, STAM2, MORC3, ASH1L, TET3, ZNF91, RNF169, CCDC66, LMAN1, BMS1P1, DNAJB14, RSBN1L, SECISBP2L, RFC1, TUT4, RP11-244H3.4, STAG1, ARIH1, USP45, MON2, ZC3H11A,
RNMT, G2E3, SRBD1, BIRC6, RP11-274B21.2, AC141586.5, ASXL2, SENP6, NPIPB5, SLC38A1, PHF20L1, NBPF20, USP16, ZNF107, PACRGL, GTF2IP13, ZNF225, KMT2C, RAB11FIP1P1, SYDE2, AC024560.3, HCFC2, PDP2, CEP192, MTDH,
ATP5PDP4, ARFGEF2, ANGPT2, ATXN2, ZCCHC2, CTD-2245F17.3, KMT2D, POM121C, RBM15, PI4KAP2, FAM193A, ATL2, TATDN2P2, ZBTB37, PIK3C2A, GSTCD, ZNF207, MED12, RPL32P3, OSTCP1, PUM1, TUT7, PRR14L, RAPGEF6, ICE1,
USP28, ZFP91, RP1-315G1.1, ZBTB35, SPTLC1, TTC17, NUFIP2, ZNF776, TRAPPC10, KANSL1, DIS3, NUP50, BRD10, RPAP3, LUZP1, USO1, SYCP2L, INO80, ADM2, SMG1P3, RBM26, VPS13A, BRAF, XRN1, FAM76B
